Gene list: PMC5215991-NIHMS784819-supplement-Supp Table9.xlsx-NPC Significant genes-List Of Genes That Are Significantly Up And Down Regulated In ASD Versus Control Neural Progenitor Cells - NPC
Species: Homo sapiens
Database: Enrichr library Rummagene signatures
Study: PMC5215991
Set type: gene sets mined from supplementary tables of open-access papers
Resource: https://rummagene.com/

Labelled up (58):
- WDR88 (WD repeat domain 88)
- ADORA2B (adenosine A2b receptor)
- TMEM101 (transmembrane protein 101)
- DMRT3 (doublesex and mab-3 related transcription factor 3)
- BLOC1S3 (biogenesis of lysosomal organelles complex 1 subunit 3)
- CPNE1 (copine 1)
- AP3S2 (adaptor related protein complex 3 subunit sigma 2)
- SLC68A1 (solute carrier family 68 member 1)
- POLR2J2 (RNA polymerase II subunit J2)
- CIRSR (corepressor of RBPJ and splicing regulator)
- STAT4 (signal transducer and activator of transcription 4)
- RPH3A (rabphilin 3A)
- PABPC5 (poly(A) binding protein cytoplasmic 5)
- AFAP1L1 (actin filament associated protein 1 like 1)
- MRPS14 (mitochondrial ribosomal protein S14)
- SLC2A10 (solute carrier family 2 member 10)
- TBL1XR1 (TBL1X/Y related 1)
- MUC20 (mucin 20, cell surface associated)
- RFX1 (regulatory factor X1)
- SLC20A1 (solute carrier family 20 member 1)
- SERPINB1 (serpin family B member 1)
- HLA-DMA (major histocompatibility complex, class II, DM alpha)
- SP5 (Sp5 transcription factor)
- VLDLR (very low density lipoprotein receptor)
- APLP1 (amyloid beta precursor like protein 1)
- OSBPL10 (oxysterol binding protein like 10)
- CFAP157 (cilia and flagella associated protein 157)
- KIF6 (kinesin family member 6)
- NUDT7 (nudix hydrolase 7)
- POLR3GL (RNA polymerase III subunit GL)
- HMGCL (3-hydroxy-3-methylglutaryl-CoA lyase)
- OPTN (optineurin)
- ATP2B1 (ATPase plasma membrane Ca2+ transporting 1)
- BCKDHA (branched chain keto acid dehydrogenase E1 subunit alpha)
- DHRS1 (dehydrogenase/reductase 1)
- CREBRF (CREB3 regulatory factor)
- EMX1 (empty spiracles homeobox 1)
- TRIM66 (tripartite motif containing 66)
- RGS19 (regulator of G protein signaling 19)
- COX7A2L (cytochrome c oxidase subunit 7A2 like)
- SLC28A2 (solute carrier family 28 member 2)
- UPF3A (UPF3A regulator of nonsense mediated mRNA decay)
- SLC35B3 (solute carrier family 35 member B3)
- FANCA (FA complementation group A)
- NPPA (natriuretic peptide A)
- LRRC3B (leucine rich repeat containing 3B)
- IGSF21 (immunoglobin superfamily member 21)
- POLR2J3 (RNA polymerase II subunit J3)
- ABHD5 (abhydrolase domain containing 5, lysophosphatidic acid acyltransferase)
- TTC32 (tetratricopeptide repeat domain 32)
- CALCOCO2 (calcium binding and coiled-coil domain 2)
- MXRA7 (matrix remodeling associated 7)
- SPX (spexin hormone)
- NCKIPSD (NCK interacting protein with SH3 domain)
- MMP11 (matrix metallopeptidase 11)
- FOXG1 (forkhead box G1)
- CDNF (cerebral dopamine neurotrophic factor)
- POLR2J (RNA polymerase II subunit J)
